Transcription factor: HNF1A (HNF1 homeobox A)
Species: Homo sapiens
Database: TFLink, small-scale evidence

Targets (54):
- CYP3A4 (cytochrome P450 family 3 subfamily A member 4): electrophoretic mobility shift assay, inferred by curator [HTRI, ORegAnno]; PMID 14742674, 22900683, 26578589
- CYP1A2 (cytochrome P450 family 1 subfamily A member 2): inferred by curator [TRRUST]; PMID 29087512, 7723729
- SLCO1B3 (solute carrier organic anion transporter family member 1B3): inferred by curator [TRRUST]; PMID 29087512, 16741617
- CLDN2 (claudin 2): inferred by curator [TFactS_via_DoRothea]; PMID 11934881, 22761861
- UGT1A8 (UDP glucuronosyltransferase family 1 member A8): electrophoretic mobility shift assay, inferred by curator [HTRI, TRRUST]; PMID 29087512, 22900683, 15044625
- CRP (C-reactive protein): electrophoretic mobility shift assay, inferred by curator [HTRI, TRRUST]; PMID 8703909, 18292576, 29087512, 22900683
- LCT (lactase): inferred by curator [TRRUST]; PMID 29087512, 9582375
- APOM (apolipoprotein M): inferred by curator [TRRUST]; PMID 29087512, 21454713
- GPR39 (G protein-coupled receptor 39): chromatin immunoprecipitation assay, inferred by curator [GTRD, TRRUST]; PMID 29087512, 17488974, 27924024
- AGT (angiotensinogen): chromatin immunoprecipitation assay, inferred by curator [GTRD, HTRI, IntAct_via_DoRothEA]; PMID 27924024, 22900683, 24234451, 17475670
- VEGFA (vascular endothelial growth factor A): inferred by curator [TRRUST]; PMID 29087512, 21731766
- APOH (apolipoprotein H): chromatin immunoprecipitation assay, inferred by curator [GTRD, TFactS_via_DoRothea]; PMID 22761861, 14984368, 27924024
- IGFBP1 (insulin like growth factor binding protein 1): chromatin immunoprecipitation assay, electrophoretic mobility shift assay, inferred by curator [GTRD, HTRI, TRRUST]; PMID 22900683, 7684229, 29087512, 27924024
- APOB (apolipoprotein B): chromatin immunoprecipitation assay, inferred by curator [GTRD, ORegAnno]; PMID 15933209, 26578589, 27924024
- SERPING1 (serpin family G member 1): electrophoretic mobility shift assay, inferred by curator [HTRI]; PMID 12184632, 22900683
- SLC22A9 (solute carrier family 22 member 9): chromatin immunoprecipitation assay, electrophoretic mobility shift assay, inferred by curator [HTRI, TRRUST]; PMID 20829431, 29087512, 22900683
- MMP7 (matrix metallopeptidase 7): chromatin immunoprecipitation assay, inferred by curator [GTRD, TFactS_via_DoRothea]; PMID 12851697, 22761861, 27924024
- ACAT2 (acetyl-CoA acetyltransferase 2): inferred by curator [TRRUST]; PMID 16274362, 29087512
- ST6GAL1 (ST6 beta-galactoside alpha-2,6-sialyltransferase 1): chromatin immunoprecipitation assay, inferred by curator [GTRD, TFactS_via_DoRothea]; PMID 22761861, 27924024, 1737800
- ALB (albumin): chromatin immunoprecipitation assay, electrophoretic mobility shift assay, inferred by curator [GTRD, HTRI, PAZAR, TFactS_via_DoRothea, TRRUST]; PMID 1321810, 22761861, 18971253, 8288579, 27924024, 29087512 and 1 more
- LPA (lipoprotein(a)): inferred by curator [TFactS_via_DoRothea]; PMID 22761861, 8051057
- UGT1A1 (UDP glucuronosyltransferase family 1 member A1): chromatin immunoprecipitation assay, inferred by curator [GTRD, TRRUST]; PMID 29087512, 27924024, 18172616
- CSRP1 (cysteine and glycine rich protein 1): inferred by curator [TRRUST]; PMID 18292576, 29087512
- UGT1A10 (UDP glucuronosyltransferase family 1 member A10): electrophoretic mobility shift assay, inferred by curator [HTRI, TRRUST]; PMID 29087512, 22900683, 15044625
- FGL1 (fibrinogen like 1): chromatin immunoprecipitation assay, inferred by curator [GTRD, TFactS_via_DoRothea]; PMID 22761861, 27924024, 19304666
- INS-IGF2 (INS-IGF2 readthrough): inferred by curator [ORegAnno]; PMID 15933209, 26578589
- MTTP (microsomal triglyceride transfer protein): chromatin immunoprecipitation assay, inferred by curator [GTRD, HTRI, TRRUST]; PMID 22357705, 27924024, 18697801, 29087512, 15337761, 22900683
- NT5E (5'-nucleotidase ecto): inferred by curator [TRRUST]; PMID 29087512, 10428853
- PAH (phenylalanine hydroxylase): chromatin immunoprecipitation assay, inferred by curator [GTRD, ORegAnno]; PMID 15933209, 26578589, 27924024
- GSTA1 (glutathione S-transferase alpha 1): inferred by curator [TFactS_via_DoRothea]; PMID 22761861, 12386123
- UGT1A7 (UDP glucuronosyltransferase family 1 member A7): inferred by curator [TRRUST]; PMID 20406851, 29087512
- FBF1 (Fas binding factor 1): inferred by curator [TRRUST]; PMID 1321810, 29087512
- ADH1A (alcohol dehydrogenase 1A (class I), alpha polypeptide): inferred by curator [TFactS_via_DoRothea]; PMID 22761861, 1620113
- SOAT2 (sterol O-acyltransferase 2): chromatin immunoprecipitation assay, inferred by curator [GTRD, TRRUST]; PMID 16274362, 29087512, 27924024
- CDH17 (cadherin 17): chromatin immunoprecipitation assay, inferred by curator [GTRD, TRRUST]; PMID 29087512, 20568120, 27924024
- AKR1C4 (aldo-keto reductase family 1 member C4): chromatin immunoprecipitation assay, electrophoretic mobility shift assay, inferred by curator [GTRD, HTRI, ORegAnno, TFactS_via_DoRothea, TRRUST]; PMID 26578589, 11284743, 22761861, 12220531, 27924024, 29087512 and 1 more
- INS (insulin): inferred by curator [ORegAnno, TFactS_via_DoRothea]; PMID 1142872, 26578589, 22761861, 10491332, 15933209
- SCD (stearoyl-CoA desaturase): inferred by curator [TFactS_via_DoRothea]; PMID 11414710, 22761861, 7480063
- SLC2A2 (solute carrier family 2 member 2): inferred by curator [ORegAnno, TFactS_via_DoRothea]; PMID 11978637, 15933209, 26578589, 22761861
- FABP1 (fatty acid binding protein 1): chromatin immunoprecipitation assay, inferred by curator [GTRD, TRRUST]; PMID 20357450, 29087512, 27924024
- PROC (protein C, inactivator of coagulation factors Va and VIIIa): chromatin immunoprecipitation assay, inferred by curator [GTRD, ORegAnno, TFactS_via_DoRothea]; PMID 11140943, 26578589, 22761861, 27924024, 15933209
- PDX1 (pancreatic and duodenal homeobox 1): chromatin immunoprecipitation assay, inferred by curator [HTRI, TFactS_via_DoRothea]; PMID 11590182, 22761861, 11278466, 22900683
- ALDOB (aldolase, fructose-bisphosphate B): inferred by curator [ORegAnno]; PMID 15933209, 26578589
- CYP2E1 (cytochrome P450 family 2 subfamily E member 1): inferred by curator [TFactS_via_DoRothea]; PMID 12604681, 22761861
- CYP7A1 (cytochrome P450 family 7 subfamily A member 1): inferred by curator [ORegAnno]; PMID 15933209, 26578589
- UGT2B17 (UDP glucuronosyltransferase family 2 member B17): electrophoretic mobility shift assay, inferred by curator [HTRI, TRRUST]; PMID 11191885, 29087512, 22900683
- MIA2 (MIA SH3 domain ER export factor 2): chromatin immunoprecipitation assay, inferred by curator [GTRD, ORegAnno]; PMID 12586826, 26578589, 27924024
- GLS2 (glutaminase 2): inferred by curator [TFactS_via_DoRothea]; PMID 22761861, 12444921
- UGT1A9 (UDP glucuronosyltransferase family 1 member A9): electrophoretic mobility shift assay, inferred by curator [HTRI, TRRUST]; PMID 29087512, 22900683, 15044625
- UGT2B7 (UDP glucuronosyltransferase family 2 member B7): chromatin immunoprecipitation assay, electrophoretic mobility shift assay, inferred by curator [GTRD, HTRI, TFactS_via_DoRothea, TRRUST]; PMID 22761861, 27924024, 10779377, 29087512, 22900683
- FABP2 (fatty acid binding protein 2): inferred by curator [TFactS_via_DoRothea]; PMID 22761861, 18440731
- SLC22A10 (solute carrier family 22 member 10 (gene/pseudogene)): chromatin immunoprecipitation assay, electrophoretic mobility shift assay, inferred by curator [HTRI, TRRUST]; PMID 20829431, 29087512, 22900683
- MTR (5-methyltetrahydrofolate-homocysteine methyltransferase): electrophoretic mobility shift assay, inferred by curator [HTRI]; PMID 22900683, 18697801
- TM4SF1 (transmembrane 4 L six family member 1): inferred by curator [TRRUST]; PMID 29087512, 18697801
